Double aortic arch
Homo sapiens, Human Phenotype Ontology gene annotations

A conenital abnormality of the aortic arch in which the two embryonic aortc arches form a vascular ring that surrounds the trachea or esophagus and then join to form the descending aorta. Double aortic arch can cause symptoms because of compression of the esophagus (dysphagia, cyanosis while eating) or trachea (stridor).

Identifier: HP:0011590
Parent terms: is a Abnormal branching pattern of the aortic arch

Genes with this phenotype in their diseases (9):
- CIROP (ciliated left-right organizer metallopeptidase): visceral heterotaxy 12 (OMIM:619702, 1/21)
- DGCR2 (DiGeorge syndrome critical region gene 2): velocardiofacial syndrome (OMIM:192430, 1/16)
- DGCR6 (DiGeorge syndrome critical region gene 6): velocardiofacial syndrome (OMIM:192430, 1/16)
- DGCR8 (DGCR8 microprocessor complex subunit): velocardiofacial syndrome (OMIM:192430, 1/16)
- ESS2 (ess-2 spliceosome associated protein): velocardiofacial syndrome (OMIM:192430, 1/16)
- FLT4 (fms related receptor tyrosine kinase 4): congenital heart defects, multiple types, 7 (OMIM:618780)
- GBA1 (glucosylceramidase beta 1): Gaucher disease type II (OMIM:230900, 1/2)
- TBX1 (T-box transcription factor 1): velocardiofacial syndrome (OMIM:192430, 1/16)
- TELO2 (telomere maintenance 2): TELO2-related intellectual disability-neurodevelopmental disorder (OMIM:616954, 2/6)
